Transcription factor: NEUROG2 (neurogenin 2) (part 2 of 2)
Species: Homo sapiens
Database: TFLink, small- and large-scale evidence

Targets, continued:
MLST8, MLXIPL, MLYCD, MMAB, MMACHC, MMADHC, MMD2, MMP11, MMP14, MMP16, MMP2, MMP23B, MMS19, MNAT1, MNX1, MOB1B, MOB3A, MOB3C, MOB4, MOCS2, MOGS, MOK, MON2, MORC2, MORC4,
MORF4L1, MORN1, MORN2, MORN3, MORN5, MOSMO, MOSPD1, MOV10L1, MPC2, MPDU1, MPDZ, MPG, MPHOSPH8, MPO, MPP1, MPP2, MPP3, MPPE1, MPPED2, MPRIP, MRAP, MRC2, MRFAP1L1, MRGPRF, MRM2,
MRNIP, MROH1, MRPL1, MRPL19, MRPL21, MRPL28, MRPL30, MRPL33, MRPL34, MRPL37, MRPL38, MRPL40, MRPL41, MRPL44, MRPL46, MRPL49, MRPL50, MRPL51, MRPL53, MRPL54, MRPL58, MRPL9, MRPS11, MRPS14, MRPS17,
MRPS22, MRPS27, MRPS30, MRPS31, MRRF, MSANTD1, MSANTD2, MSANTD3, MSC, MSH3, MSI2, MSL1, MSL2, MSLNL, MSR1, MSX1, MT3, MTA1, MTA2, MTA3, MTAP, MTBP, MTCH1, MTCL1, MTCL2,
MTCP1, MTERF2, MTERF4, MTF1, MTF2, MTHFD1L, MTHFD2, MTHFD2L, MTHFR, MTHFS, MTIF2, MTIF3, MTMR2, MTMR3, MTMR4, MTRES1, MTREX, MTRFR, MTRR, MTSS1, MTTP, MTURN, MTUS1, MUSK, MUSTN1,
MVB12A, MVB12B, MVK, MVP, MXD1, MXD3, MXD4, MXI1, MXRA7, MYADM, MYBBP1A, MYBPC2, MYCBP, MYCBPAP, MYCL, MYD88, MYEOV, MYG1, MYH10, MYH9, MYL11, MYL5, MYL6, MYLIP, MYLK,
MYLK2, MYLK3, MYMX, MYNN, MYO10, MYO15A, MYO16, MYO18A, MYO19, MYO1B, MYO1D, MYO1E, MYO5A, MYO5B, MYO5C, MYO7A, MYO7B, MYOM1, MYRFL, MZF1, MZT2B, N4BP2, NAA20, NAA25, NAA38,
NAA40, NAA60, NAA80, NAALADL2, NAB1, NAB2, NABP1, NACC2, NADK2, NAE1, NAGK, NAGLU, NALCN, NANOS1, NAP1L1, NAP1L4, NAPEPLD, NAPRT, NARF, NARS1, NARS2, NASP, NAT10, NAT9, NAV2,
NBEA, NBEAL1, NBEAL2, NBL1, NBN, NBPF12, NBPF15, NBPF9, NCALD, NCAM1, NCAM2, NCAPD2, NCAPD3, NCAPG, NCBP1, NCBP3, NCDN, NCEH1, NCF1, NCKAP1, NCKAP5, NCKAP5L, NCLN, NCOA1, NCOA4,
NCOA7, NCOR2, NCS1, NCSTN, NDC1, NDRG1, NDRG2, NDST1, NDST3, NDUFA11, NDUFA5, NDUFA6, NDUFA8, NDUFA9, NDUFAB1, NDUFAF1, NDUFAF3, NDUFAF4, NDUFAF5, NDUFAF6, NDUFB7, NDUFC1, NDUFC2, NDUFC2-KCTD14, NDUFS1,
NDUFS3, NDUFS4, NDUFS7, NDUFV2, NDUFV3, NEB, NECAB3, NECAP1, NECTIN1, NECTIN3, NEDD4L, NEGR1, NEIL2, NEK2, NEK6, NELFA, NELFB, NELFCD, NEMP1, NETO2, NEU1, NEURL1, NEURL1B, NEURL2, NEUROD1,
NEUROD2, NEXN, NF1, NFAT5, NFATC1, NFATC2, NFATC3, NFATC4, NFE2, NFE2L1, NFE2L2, NFIA, NFIB, NFIC, NFIL3, NFIX, NFKB1, NFKB2, NFKBIA, NFKBIE, NFKBIL1, NFKBIZ, NFX1, NFXL1, NFYC,
NGEF, NHERF1, NHLH1, NHLRC1, NHLRC3, NHS, NHSL1, NIBAN2, NIBAN3, NID2, NIF3L1, NINJ1, NIP7, NIPA2, NIPAL1, NIPAL4, NIPSNAP2, NIPSNAP3A, NIT1, NIT2, NKAIN1, NKAIN4, NKAPD1, NKX2-5, NLGN1,
NLGN2, NLGN3, NLN, NLRC4, NLRC5, NLRP1, NLRX1, NMBR, NMD3, NME1, NME2, NME4, NME9, NMNAT1, NMNAT2, NMNAT3, NMT1, NNMT, NNT, NOA1, NOC2L, NOC3L, NOCT, NOD1, NOG,
NOL12, NOL3, NOL4L, NOL7, NOL8, NOL9, NOM1, NOMO1, NONO, NOP14, NOP16, NOSTRIN, NOTO, NOTUM, NOX4, NOXO1, NPC2, NPDC1, NPEPL1, NPEPPS, NPHP1, NPHP3, NPL, NPLOC4, NPM2,
NPNT, NPPA, NPPB, NPPC, NPTN, NPTX1, NQO1, NR1H3, NR2C1, NR2F1, NR2F6, NR3C1, NR4A1, NR4A2, NR4A3, NRBP1, NRCAM, NREP, NRG1, NRG2, NRGN, NRIP2, NRL, NRM, NRN1L,
NRP1, NRP2, NRROS, NRSN2, NRXN1, NRXN2, NSD3, NSFL1C, NSG2, NSL1, NSMAF, NSMCE4A, NSUN3, NSUN4, NSUN5, NSUN6, NT5C2, NT5DC2, NT5DC3, NT5E, NTAN1, NTAQ1, NTF3, NTHL1, NTM,
NTMT1, NTNG1, NTRK1, NTRK2, NTS, NTSR1, NUAK1, NUB1, NUBP1, NUBPL, NUDCD2, NUDCD3, NUDT1, NUDT10, NUDT15, NUDT17, NUDT18, NUDT19, NUDT4, NUDT4B, NUDT5, NUDT6, NUDT8, NUDT9, NUF2,
NUFIP2, NUMA1, NUMB, NUMBL, NUP107, NUP205, NUP214, NUP37, NUP42, NUP50, NUP54, NUP85, NUP93, NUTF2, NXN, NXPE3, NXT1, NYAP1, OAZ1, OAZ2, OAZ3, OBSCN, OBSCN-AS1, OBSL1, OCC1,
OCIAD2, ODAD2, ODC1, ODF2L, ODR4, OGDH, OGFOD2, OGFRL1, OGG1, OGT, OLFM3, OLFML3, OMA1, OPHN1, OPLAH, OPRK1, OPTC, OPTN, OR10K1, OR2T1, OR4D10, OR4F15, OR4F6, OR52B2, OR52B4,
OR5M11, OR9A2, ORAI1, ORC6, ORMDL3, OS9, OSBP2, OSBPL10, OSBPL3, OSBPL5, OSBPL6, OSBPL7, OSCP1, OSER1, OSGEPL1, OSMR, OSR1, OSR2, OST4, OTOF, OTP, OTUD4, OTUD7A, OTUD7B, OTULIN,
OTULINL, OVOL3, P2RX1, P2RX3, P2RX4, P2RX6, P2RX7, P2RY14, P2RY6, P3H3, P3H4, P4HA1, P4HA2, P4HB, P4HTM, PAAT, PABIR2, PACRGL, PACS1, PACS2, PACSIN3, PADI2, PAFAH1B1, PAH, PAICS,
PAIP1, PAIP2, PAK3, PALB2, PALLD, PALM2AKAP2, PALMD, PALS1, PALS2, PAM, PANK2, PANO1, PANX3, PAPSS2, PARD3, PARL, PARN, PARP1, PARP10, PARP12, PARP15, PARP16, PARP2, PARP3, PARP4,
PARP8, PARPBP, PARVA, PARVB, PASK, PATZ1, PAWR, PAX5, PAX6, PAXBP1, PAXX, PBK, PBLD, PBRM1, PBX1, PBX2, PBX3, PBXIP1, PC, PCBD1, PCBD2, PCBP1, PCBP2, PCBP3, PCBP4,
PCCA, PCCB, PCDH7, PCDH9, PCDHGC3, PCED1B, PCGF1, PCGF2, PCID2, PCIF1, PCLAF, PCMTD1, PCNX2, PCNX4, PCOLCE, PCSK1, PCSK7, PCSK9, PCTP, PCYOX1, PCYT1A, PDCD1, PDCD10, PDCD2, PDCD4,
PDCD5, PDCD6IP, PDCL3, PDE10A, PDE11A, PDE1A, PDE1C, PDE2A, PDE3A, PDE4A, PDE4C, PDE4D, PDE5A, PDE6D, PDE6G, PDE7A, PDE7B, PDE8A, PDE9A, PDGFB, PDGFC, PDGFRA, PDGFRB, PDHX, PDIA4,
PDIA5, PDK2, PDLIM1, PDLIM2, PDLIM3, PDLIM4, PDLIM7, PDP1, PDP2, PDS5B, PDXK, PDXP, PDZD2, PDZD7, PDZRN3, PEAK3, PEBP1, PEBP4, PECAM1, PECR, PEDS1, PEDS1-UBE2V1, PEF1, PEG10, PEMT,
PEPD, PER1, PES1, PEX12, PEX13, PEX26, PEX3, PEX5, PFDN2, PFDN4, PFKFB2, PFKFB3, PFKFB4, PFKM, PFN2, PGA5, PGAP1, PGAP2, PGAP6, PGBD1, PGBD5, PGD, PGM1, PGM2, PGM2L1,
PGM3, PGPEP1, PGS1, PHACTR1, PHACTR2, PHACTR4, PHAF1, PHB1, PHC2, PHF1, PHF12, PHF19, PHF20, PHF21A, PHF23, PHIP, PHKA1, PHKA2, PHKB, PHKG1, PHLDA1, PHLDA3, PHLDB1, PHLDB2, PHLPP1,
PHLPP2, PHTF2, PHYH, PHYHD1, PHYHIP, PHYKPL, PI4KA, PIANP, PIAS3, PIAS4, PIBF1, PICALM, PID1, PIDD1, PIERCE2, PIEZO1, PIEZO2, PIGB, PIGF, PIGG, PIGP, PIGS, PIGW, PIGX, PIH1D2,
PIK3C2A, PIK3C2B, PIK3R1, PIK3R2, PIK3R3, PIKFYVE, PILRB, PIM3, PIMREG, PIP4K2A, PIP4P1, PIP4P2, PIP5K1B, PIPOX, PISD, PITPNB, PITPNC1, PITX2, PIWIL4, PJA1, PJA2, PKD1, PKD1L2, PKD2, PKD2L1,
PKDCC, PKHD1, PKIA, PKM, PKP1, PKP3, PKP4, PLA1A, PLA2G12B, PLA2G4C, PLA2G6, PLA2R1, PLAA, PLAC1, PLAC8, PLAC9, PLAG1, PLAGL1, PLB1, PLBD2, PLCB1, PLCB2, PLCB4, PLCD3, PLCD4,
PLCE1, PLCG1, PLCG2, PLCH1, PLCH2, PLCL1, PLCL2, PLCXD2, PLD1, PLD2, PLD3, PLEC, PLEK2, PLEKHA4, PLEKHA6, PLEKHA8, PLEKHB1, PLEKHD1, PLEKHF2, PLEKHG2, PLEKHG3, PLEKHG4, PLEKHG4B, PLEKHG5, PLEKHH1,
PLEKHM1, PLEKHM3, PLEKHO1, PLGRKT, PLIN4, PLIN5, PLK1, PLK2, PLK3, PLK4, PLOD1, PLOD2, PLOD3, PLP2, PLPP3, PLPP5, PLPP6, PLPP7, PLPPR1, PLPPR2, PLRG1, PLS3, PLSCR1, PLSCR4, PLXDC1,
PLXNA2, PLXNB1, PLXNC1, PLXND1, PMAIP1, PMFBP1, PML, PMP22, PNISR, PNKD, PNO1, PNPLA2, PNPLA3, PNPLA6, PNPLA7, PNPLA8, PNRC1, PODNL1, PODXL, PODXL2, POGLUT3, POLA2, POLD1, POLD2, POLD3,
POLD4, POLDIP3, POLE2, POLG, POLK, POLM, POLQ, POLR1A, POLR1B, POLR1C, POLR1D, POLR2A, POLR2B, POLR2L, POLR2M, POLR3B, POLR3E, POLR3G, POM121C, POMGNT1, POMGNT2, POMT1, POMT2, POMZP3, PON2,
POP4, POPDC1, POPDC2, POPDC3, POR, POT1, POU2AF1, POU2AF2, POU2F1, POU2F2, POU4F1, POU6F1, PPA1, PPA2, PPARD, PPARGC1A, PPAT, PPEF1, PPFIA1, PPFIBP1, PPFIBP2, PPHLN1, PPIA, PPIC, PPID,
PPIE, PPIL3, PPIL4, PPIP5K2, PPL, PPM1A, PPM1F, PPM1K, PPM1L, PPP1CA, PPP1CC, PPP1R11, PPP1R12A, PPP1R14A, PPP1R14C, PPP1R16A, PPP1R16B, PPP1R17, PPP1R18, PPP1R1C, PPP1R36, PPP1R37, PPP1R3B, PPP1R3C, PPP1R3D,
PPP1R3E, PPP1R3G, PPP1R7, PPP1R8, PPP1R9B, PPP2R1A, PPP2R1B, PPP2R2A, PPP2R2B, PPP2R3B, PPP2R5B, PPP2R5C, PPP2R5D, PPP3CA, PPP4R1, PPP4R3A, PPP4R3B, PPP6C, PPP6R1, PPP6R2, PPP6R3, PPT2, PPTC7, PQBP1, PRADC1,
PRAG1, PRCD, PRDM1, PRDM10, PRDM2, PRDM8, PRDX2, PRDX5, PRELID1, PRELID3A, PRELID3B, PREP, PREPL, PRH1, PRICKLE1, PRICKLE2, PRICKLE3, PRKAB1, PRKACA, PRKACB, PRKAG1, PRKAG2, PRKAR1A, PRKAR1B, PRKAR2B,
PRKCB, PRKCE, PRKCH, PRKCSH, PRKCZ, PRKD1, PRKD2, PRKD3, PRKG1, PRKRIP1, PRMT1, PRMT2IP, PRMT5, PRMT7, PRMT9, PROB1, PROC, PROCA1, PROKR1, PROM1, PROSER1, PROSER3, PROX1, PRPF18, PRPF39,
PRPF40B, PRR13, PRR14, PRR16, PRR3, PRR4, PRR5, PRR5-ARHGAP8, PRR5L, PRR7, PRRC2B, PRRG1, PRRT1, PRRT4, PRSS12, PRSS23, PRSS27, PRSS3, PRTFDC1, PRTG, PRUNE2, PSD3, PSMA4, PSMB3, PSMC2,
PSMC3, PSMC4, PSMD10, PSMD14, PSMD3, PSMD6, PSMD8, PSME2, PSME4, PSMF1, PSMG2, PSMG3, PSRC1, PSTK, PSTPIP1, PTAR1, PTBP1, PTBP3, PTCH1, PTCHD3, PTDSS2, PTGDR2, PTGDS, PTGER4, PTGES,
PTGES3L, PTGR3, PTGS1, PTGS2, PTHLH, PTK2, PTK6, PTK7, PTMA, PTOV1, PTPA, PTPMT1, PTPN1, PTPN13, PTPN2, PTPN21, PTPN23, PTPRA, PTPRF, PTPRG, PTPRK, PTPRM, PTPRS, PTPRU, PTRHD1,
PTTG1IP, PUM1, PUS10, PUS7, PUS7L, PVALB, PVALEF, PVR, PWWP3A, PXDN, PXDNL, PXK, PXMP4, PXT1, PXYLP1, PYCR1, PYCR2, PYCR3, PYGB, PYGM, PYGO1, PYGO2, PYM1, PYROXD1, PYROXD2,
QKI, QPRT, QRICH1, QSER1, QSOX1, QTMAN, QTRT1, R3HCC1, R3HDM2, RAB10, RAB11A, RAB11FIP3, RAB11FIP5, RAB15, RAB18, RAB1A, RAB22A, RAB24, RAB26, RAB30, RAB31, RAB32, RAB33B, RAB34, RAB36,
RAB37, RAB3C, RAB3D, RAB3GAP1, RAB3IP, RAB5IF, RAB6A, RAB7A, RAB9A, RAB9B, RABEPK, RABGAP1L, RABGEF1, RABGGTB, RABL3, RAD23B, RAD50, RAD51AP1, RAD52, RAD9A, RAET1E, RALA, RALGAPB, RALGDS, RALGPS2,
RAMP1, RANBP2, RANBP3, RANBP9, RANGRF, RAP1GAP, RAP1GDS1, RAP2C, RAPGEF3, RAPGEF4, RAPGEF6, RAPGEFL1, RASA4, RASAL2, RASD2, RASGEF1B, RASGRF2, RASGRP1, RASGRP3, RASL10B, RASL11A, RASSF1, RASSF3, RASSF4, RASSF8,
RAVER2, RB1, RBAK, RBAK-RBAKDN, RBBP5, RBBP8, RBBP9, RBFA, RBFOX1, RBFOX2, RBIS, RBL1, RBM10, RBM15, RBM15B, RBM18, RBM19, RBM20, RBM24, RBM26, RBM27, RBM33, RBM34, RBM39, RBM4,
RBM45, RBM5, RBM6, RBM7, RBMS1, RBMS3, RBP1, RBPJ, RBPMS, RBSN, RBX1, RC3H2, RCAN1, RCAN3, RCBTB2, RCC1, RCC2, RCCD1, RCN1, RCOR2, RCOR3, RDH13, RDH5, REC114, REC8,
REEP1, REEP2, REEP5, RELA, RELN, RELT, REM1, REPIN1, REPS2, RER1, RERE, RETREG2, RETREG3, REXO4, REXO5, RFESD, RFFL, RFT1, RFTN1, RFX1, RFX2, RFX5, RFX7, RFXANK, RGL2,
RGMB, RGR, RGS10, RGS12, RGS14, RGS16, RGS17, RGS2, RGS3, RGS4, RGS5, RGS7, RGS9, RHBDD1, RHBDD2, RHBDD3, RHBDF1, RHBDF2, RHEB, RHEBL1, RHNO1, RHOB, RHOBTB2, RHOBTB3, RHOC,
RHOH, RHOJ, RHOT2, RIBC2, RIC1, RIC8B, RIF1, RIIAD1, RILP, RIMOC1, RIMS1, RIMS2, RIN1, RINL, RIOK2, RIOK3, RIPOR1, RIPOR2, RLIM, RMDN1, RMDN2, RMDN3, RNASE11, RNASE4, RNASEH2B,
RNASEH2C, RNASEL, RND3, RNF10, RNF11, RNF111, RNF114, RNF123, RNF128, RNF135, RNF14, RNF141, RNF145, RNF146, RNF149, RNF150, RNF152, RNF157, RNF166, RNF170, RNF187, RNF19A, RNF2, RNF213, RNF214,
RNF215, RNF216, RNF217, RNF220, RNF227, RNF31, RNF38, RNF40, RNF43, RNF44, RNF6, RNF7, RNF8, RNFT1, RNPEP, RO60, ROBO1, ROBO2, ROBO3, ROBO4, ROCK1, ROGDI, ROR2, RORA, RPA3,
RPGRIP1L, RPH3AL, RPL10, RPL22L1, RPL23, RPL23A, RPL24, RPL27, RPL29, RPL3, RPL30, RPL36AL, RPL37, RPL39L, RPL9, RPLP0, RPLP2, RPN1, RPRD2, RPRM, RPS11, RPS19, RPS2, RPS20, RPS25,
RPS26, RPS27L, RPS29, RPS4X, RPS6, RPS6KA1, RPS6KA2, RPS6KB1, RPS6KL1, RPS7, RPS8, RPSA, RRAGA, RRAS, RRAS2, RRBP1, RRP1, RRP1B, RRP9, RSAD1, RSAD2, RSBN1, RSL24D1, RSPH3, RSRC1,
RSU1, RTCB, RTEL1, RTEL1-TNFRSF6B, RTF1, RTKN, RTL8B, RTL9, RTN4, RTP5, RTTN, RUBCN, RUFY2, RUFY3, RUNDC3A, RUNX1, RUNX1T1, RUNX2, RUSC1, RUSF1, RUVBL1, RUVBL2, RWDD1, RWDD2A, RXFP4,
RXRA, S100A11, S100A16, S100A2, S100A3, SAAL1, SACM1L, SAG, SAMD11, SAMD15, SAMD4A, SAMD4B, SAMD8, SAMD9L, SAMHD1, SAMTOR, SAP30, SAPCD2, SAR1B, SARAF, SART3, SASH1, SAT2, SATB1, SATB2,
SAXO1, SAXO6, SBDS, SBF2, SBNO2, SC5D, SCAF11, SCAF4, SCAPER, SCARB1, SCARF1, SCCPDH, SCD5, SCG2, SCLY, SCMH1, SCML1, SCML2, SCN1B, SCN2A, SCN7A, SCN8A, SCN9A, SCNM1, SCNN1D,
SCO2, SCP2, SCPEP1, SCRN1, SCRN3, SCUBE1, SCUBE2, SCX, SDAD1, SDC1, SDC2, SDC4, SDCCAG8, SDK1, SDK2, SDR39U1, SDR42E1, SEC11A, SEC14L5, SEC16A, SEC16B, SEC22B, SEC23A, SEC24A, SEC31A,
SEC31B, SEC62, SEC63, SECISBP2L, SELENBP1, SELENOH, SELENOM, SELENOO, SELENOV, SELENOW, SEMA3A, SEMA3B, SEMA3C, SEMA3D, SEMA4A, SEMA4B, SEMA4C, SEMA4D, SEMA4G, SEMA5A, SEMA5B, SEMA6A, SEMA6D, SENP6, SENP7,
SEPHS1, SEPTIN11, SEPTIN4, SEPTIN8, SEPTIN9, SERAC1, SERGEF, SERINC2, SERINC4, SERPINB1, SERPINB8, SERPINE1, SERPINE2, SERPINF1, SERPING1, SERPINI1, SERTAD1, SERTAD2, SERTAD3, SESN1, SESTD1, SET, SETD2, SETD5, SETD7,
SETD9, SETDB2, SETX, SF3A3, SF3B2, SF3B4, SF3B6, SFI1, SFT2D1, SFT2D2, SFTPA2, SFTPC, SFXN2, SFXN5, SGCA, SGCD, SGIP1, SGK1, SGK2, SGK3, SGPP1, SGTA, SH2B2, SH2B3, SH2D2A,
SH2D3C, SH2D5, SH2D6, SH3BGRL, SH3BGRL3, SH3BP1, SH3BP2, SH3BP4, SH3BP5, SH3D19, SH3GLB1, SH3GLB2, SH3KBP1, SH3RF1, SH3TC1, SH3TC2, SH3YL1, SHANK2, SHARPIN, SHBG, SHC1, SHC3, SHC4, SHCBP1, SHD,
SHF, SHISA4, SHLD2, SHMT2, SHOX, SHOX2, SHROOM1, SHROOM2, SHROOM3, SIDT1, SIGLEC15, SIK3, SIL1, SIPA1L3, SIRAL2, SIRT7, SIX1, SIX4, SIX5, SKAP2, SKI, SKIC3, SKIC8, SKIDA1, SKIL,
SLA, SLC12A2, SLC12A6, SLC12A8, SLC12A9, SLC13A2, SLC14A1, SLC15A3, SLC15A4, SLC16A1, SLC16A10, SLC16A2, SLC16A3, SLC16A7, SLC16A9, SLC17A6, SLC17A7, SLC17A8, SLC18A1, SLC18A3, SLC18B1, SLC19A1, SLC19A2, SLC1A2, SLC1A4,
SLC1A5, SLC20A2, SLC22A17, SLC22A5, SLC22A8, SLC24A1, SLC25A1, SLC25A12, SLC25A13, SLC25A14, SLC25A16, SLC25A18, SLC25A19, SLC25A20, SLC25A21, SLC25A22, SLC25A25, SLC25A27, SLC25A28, SLC25A29, SLC25A32, SLC25A34, SLC25A36, SLC25A37, SLC25A38,
SLC25A4, SLC25A40, SLC25A45, SLC25A46, SLC25A47, SLC25A5, SLC25A51, SLC26A1, SLC26A10P, SLC26A11, SLC26A4, SLC26A6, SLC27A3, SLC29A1, SLC29A3, SLC2A1, SLC2A14, SLC2A3, SLC2A4RG, SLC2A6, SLC2A9, SLC30A3, SLC30A6, SLC30A7, SLC33A1,
SLC35A1, SLC35A2, SLC35A3, SLC35A4, SLC35D2, SLC35D3, SLC35D4, SLC35E1, SLC35E4, SLC35G1, SLC35H1, SLC36A1, SLC36A4, SLC38A10, SLC38A11, SLC38A12, SLC38A2, SLC38A5, SLC38A9, SLC39A10, SLC39A11, SLC39A13, SLC39A14, SLC39A3, SLC39A6,
SLC39A8, SLC39A9, SLC3A2, SLC41A2, SLC41A3, SLC43A1, SLC43A2, SLC44A1, SLC44A2, SLC44A3, SLC45A4, SLC46A3, SLC48A1, SLC4A8, SLC51A, SLC51B, SLC52A2, SLC5A5, SLC60A1, SLC61A1, SLC66A1, SLC66A1LP, SLC66A2, SLC66A3, SLC67A1,
SLC67A1-AS, SLC68A1, SLC6A12, SLC6A6, SLC6A7, SLC7A11, SLC7A5, SLC7A6, SLC7A6OS, SLC7A7, SLC7A8, SLC8A1, SLC8A2, SLC8B1, SLC9A1, SLC9A5, SLC9A7, SLC9B1, SLCO3A1, SLF1, SLF2, SLFN11, SLFN12, SLN, SLX9,
SMAD1, SMAD3, SMAD4, SMAD5, SMAD6, SMAD7, SMAD9, SMAP1, SMAP2, SMARCA1, SMARCA2, SMARCAD1, SMARCB1, SMARCC1, SMARCD1, SMARCD3, SMARCE1, SMC1B, SMC6, SMCO2, SMCO4, SMG5, SMG6, SMG8, SMIM13,
SMIM14, SMIM19, SMIM2, SMIM5, SMIM7, SMPD1, SMPD4, SMS, SMTN, SMTNL2, SMUG1, SMYD3, SMYD4, SNAI2, SNAP47, SNAPC3, SNCA, SNRNP27, SNRNP35, SNRPD1, SNRPG, SNRPN, SNU13, SNUPN, SNURF,
SNW1, SNX12, SNX16, SNX17, SNX18, SNX19, SNX21, SNX33, SNX4, SOAT1, SOCS1, SOCS3, SOCS4, SOCS5, SOCS7, SOD2, SOD3, SORBS1, SORBS2, SORL1, SORT1, SOS1, SOS2, SOWAHA, SOX11,
SOX5, SOX6, SOX9, SP100, SP140, SP140L, SP3, SP7, SPAAR, SPACA5, SPACA6, SPACA9, SPAG1, SPAG4, SPAG5, SPAG6, SPAG7, SPAG9, SPARC, SPARCL1, SPART, SPATA1, SPATA13, SPATA18, SPATA2,
SPATA20, SPATA31G1, SPATA32, SPATA6, SPATA7, SPATC1L, SPATS2L, SPCS1, SPECC1, SPECC1L, SPEF2, SPEG, SPEN, SPESP1, SPG11, SPG7, SPHK1, SPHK2, SPICE1, SPIDR, SPIN1, SPIN2B, SPIN4, SPINK4, SPINT2,
SPIRE1, SPIRE2, SPMAP2L, SPMIP2, SPNS2, SPNS3, SPOCK1, SPOCK2, SPON2, SPOP, SPP1, SPPL2A, SPPL2B, SPPL3, SPRED1, SPRED2, SPRY1, SPRY2, SPRYD4, SPRYD7, SPSB1, SPTAN1, SPTB, SPTBN1, SPTBN2,
SPTBN5, SPTSSA, SPX, SQSTM1, SRC, SRCIN1, SREBF1, SREBF2, SREK1IP1, SRFBP1, SRGAP1, SRGAP2, SRGAP3, SRI, SRL, SRP9, SRPK2, SRPK3, SRPRB, SRPX, SRRD, SRRM2, SRRM3, SRRM5, SRSF11,
SRSF2, SRSF3, SRSF4, SRSF5, SRXN1, SS18L2, SSBP1, SSBP2, SSBP3, SSC5D, SSH1, SSH2, SSH3, SSR3, SSR4, SSTR2, SSTR3, SSTR5, SSX2IP, ST13, ST18, ST20, ST3GAL1, ST3GAL5, ST3GAL6,
ST7, ST7L, ST8SIA1, STAB1, STAG1, STAG2, STAG3, STAM, STAMBP, STAMBPL1, STAP2, STAR, STARD10, STARD13, STARD4, STAT1, STAT3, STAT5A, STAT5B, STAU1, STAU2, STEAP2, STEEP1, STIM1, STIP1,
STK10, STK11, STK16, STK24, STK32A, STK32C, STK36, STK38, STK38L, STK40, STKLD1, STMN1, STMN3, STN1, STOX1, STPG1, STRADB, STRAP, STRIP1, STRN3, STRN4, STUM, STX11, STX16, STX16-NPEPL1,
STX18, STX1A, STX3, STX4, STX8, STXBP1, STXBP5, STXBP6, STYX, STYXL2, SUB1, SUCO, SULF1, SULF2, SULT1C4, SUMF2, SUN1, SUN2, SUOX, SUPT4H1, SUPT5H, SURF1, SURF6, SUSD2, SUV39H1,
SVBP, SVEP1, SVIL, SVOP, SVOPL, SWT1, SYBU, SYCE1L, SYCE2, SYDE1, SYMPK, SYN1, SYN2, SYNC, SYNE1, SYNE2, SYNE3, SYNGAP1, SYNGR1, SYNGR3, SYNPO, SYNPO2, SYNPO2L, SYNRG, SYT1,
SYT17, SYT8, SYT9, SYTL1, SYTL2, SYVN1, SZRD1, TAB2, TAB3, TAC3, TACC1, TACC2, TACO1, TADA2B, TAF10, TAF13, TAF15, TAF1C, TAF3, TAF4, TAF8, TAFA4, TAGLN, TAGLN2, TAGLN3,
TALDO1, TAMALIN, TAMM41, TANC1, TANGO6, TAPBPL, TAPT1, TARBP2, TARS2, TAS1R1, TAS1R3, TAS2R1, TAS2R14, TATDN2, TATDN3, TBC1D1, TBC1D10A, TBC1D10B, TBC1D12, TBC1D13, TBC1D14, TBC1D16, TBC1D19, TBC1D2, TBC1D20,
TBC1D22A, TBC1D24, TBC1D2B, TBC1D30, TBC1D31, TBC1D4, TBC1D5, TBC1D8, TBC1D9B, TBCA, TBCC, TBCCD1, TBCD, TBCE, TBKBP1, TBL1XR1, TBL2, TBPL1, TBR1, TBX2, TBX4, TBX5, TBXAS1, TCAIM, TCEA1,
TCEA3, TCEAL1, TCEAL3, TCEAL9, TCEANC, TCF12, TCF21, TCF24, TCF3, TCF4, TCF7, TCF7L1, TCF7L2, TCHP, TCIRG1, TCN2, TCOF1, TCP11L1, TCP11L2, TCTN1, TDP2, TDRD3, TEAD1, TEAD3, TEAD4,
TECPR2, TEDC1, TEF, TEFM, TENM2, TENM4, TENT4B, TENT5A, TEP1, TERF1, TERF2, TESK2, TET3, TEX10, TEX261, TEX48, TEX9, TFAP2B, TFAP4, TFDP2, TFEB, TFG, TFRC, TG, TGFB1I1,
TGFB2, TGFB3, TGFBI, TGFBR2, TGFBR3, TGFBRAP1, TGIF1, TGIF2, TGIF2-RAB5IF, TGOLN2, TGS1, THADA, THAP9, THBS1, THBS2, THEM4, THEM5, THNSL1, THOC1, THOC5, THPO, THRSP, THSD4, THSD7A, THYN1,
TIA1, TIAM1, TIAM2, TICAM2, TIGD2, TIMCC, TIMM10, TIMM10B, TIMM17B, TIMM9, TIMP1, TIMP3, TINAG, TIPARP, TIPIN, TIRAP, TJAP1, TJP1, TK1, TK2, TKFC, TKT, TLCD1, TLE3, TLE5,
TLE6, TLK2, TLN2, TM2D1, TM4SF1, TM4SF19, TM6SF2, TM7SF3, TM9SF3, TMA16, TMBIM1, TMBIM4, TMC6, TMCC1, TMCC2, TMCC3, TMCO1, TMED4, TMED7, TMED8, TMEFF2, TMEM100, TMEM101, TMEM105, TMEM106C,
TMEM116, TMEM117, TMEM119, TMEM120B, TMEM121B, TMEM123, TMEM127, TMEM130, TMEM131L, TMEM132A, TMEM132B, TMEM134, TMEM138, TMEM145, TMEM14A, TMEM14C, TMEM165, TMEM167B, TMEM169, TMEM175, TMEM177, TMEM178A, TMEM178B, TMEM179, TMEM184A,
TMEM184B, TMEM184C, TMEM198, TMEM200C, TMEM201, TMEM204, TMEM205, TMEM209, TMEM216, TMEM221, TMEM222, TMEM232, TMEM237, TMEM242, TMEM243, TMEM244, TMEM248, TMEM25, TMEM255B, TMEM256, TMEM256-PLSCR3, TMEM259, TMEM263, TMEM266, TMEM275,
TMEM37, TMEM38A, TMEM39B, TMEM41A, TMEM41B, TMEM42, TMEM45A, TMEM51, TMEM62, TMEM63A, TMEM68, TMEM70, TMEM71, TMEM86A, TMEM87A, TMIGD3, TMOD1, TMPRSS3, TMSB10, TMT1A, TMT1B, TMTC1, TMUB2, TMX4, TNC,
TNFAIP1, TNFAIP2, TNFAIP6, TNFAIP8, TNFRSF11B, TNFRSF14, TNFRSF18, TNFRSF19, TNFRSF9, TNFSF13B, TNIP1, TNIP2, TNK2, TNKS, TNNC2, TNNI1, TNNI3K, TNNT2, TNNT3, TNPO1, TNRC6A, TNRC6B, TNRC6C, TNS1, TNS2,
TNS3, TOB2, TOGARAM1, TOGARAM2, TOLLIP, TOMM22, TOP1MT, TOP2A, TOP2B, TOP3B, TOP6BL, TOPAZ1, TOPBP1, TOR1AIP1, TOX2, TP53BP1, TP53BP2, TP53I11, TP53I3, TP53RK, TP73, TPCN1, TPD52, TPD52L1, TPGS1,
TPH2, TPM1, TPM2, TPM3, TPM4, TPR, TPRA1, TPRG1, TPRKB, TPST1, TRABD, TRABD2A, TRADD, TRAF3, TRAF4, TRAF5, TRAFD1, TRAIP, TRAJ7, TRAK2, TRAM2, TRAPPC10, TRAPPC11, TRAPPC13, TRAPPC2,
TRAPPC2B, TRAPPC2L, TRAPPC3, TRAPPC4, TRAPPC9, TRARG1, TRBV12-3, TRBV12-4, TRBV5-4, TRBV5-5, TRBV5-6, TRBV5-7, TRDMT1, TRDV1, TREM2, TREX1, TRGV11, TRHDE, TRIB1, TRIB2, TRIM11, TRIM16, TRIM2, TRIM24, TRIM25,
TRIM27, TRIM28, TRIM3, TRIM32, TRIM36, TRIM41, TRIM44, TRIM46, TRIM47, TRIM49B, TRIM49D1, TRIM54, TRIM56, TRIM59, TRIM62, TRIM65, TRIM66, TRIM67, TRIM69, TRIM7, TRIM75, TRIM8, TRIO, TRIOBP, TRIP10,
TRIP12, TRIP13, TRIP4, TRIP6, TRIQK, TRMT10A, TRMT11, TRMT112, TRMT1L, TRMT44, TRMT61A, TRMT61B, TRMU, TRNAU1AP, TRNT1, TRPC4AP, TRPM2, TRPM4, TRPM8, TRPS1, TRPV2, TRPV3, TRUB1, TSC1, TSC22D1,
TSC22D2, TSC22D3, TSC22D4, TSEN15, TSEN34, TSEN54, TSG101, TSHZ3, TSKU, TSLIG3A, TSLIG3B, TSLP, TSPAN1, TSPAN11, TSPAN12, TSPAN14, TSPAN33, TSPAN4, TSPAN8, TSPOAP1, TSSK3, TSTD2, TSTD3P, TTBK1, TTC12,
TTC13, TTC23, TTC28, TTC3, TTC39A, TTC39B, TTC7A, TTC7B, TTC8, TTC9, TTF1, TTI2, TTL, TTLL1, TTLL13, TTLL3, TTLL7, TTN, TTYH2, TUBA1A, TUBA1B, TUBA1C, TUBA4A, TUBA4B, TUBA8,
TUBB4B, TUBD1, TUBGCP3, TUBGCP4, TUBGCP5, TUFT1, TULP3, TULP4, TUT7, TVP23B, TWF2, TWIST1, TXLNB, TXLNG, TXNDC15, TXNDC9, TXNL1, TXNL4A, TXNRD1, TXNRD2, TXNRD3, TYRP1, TYW1, U2AF2, UACA,
UAP1L1, UBA6, UBALD2, UBAP1L, UBASH3B, UBE2D3, UBE2E1, UBE2E3, UBE2F, UBE2F-SCLY, UBE2G1, UBE2G2, UBE2H, UBE2I, UBE2J2, UBE2K, UBE2N, UBE2O, UBE2Q1, UBE2Q2, UBE2V1, UBE3B, UBE3C, UBE3D, UBE4B,
UBIAD1, UBL4A, UBL7, UBLCP1, UBQLN2, UBR1, UBR3, UBTF, UBXN1, UBXN2A, UBXN2B, UBXN4, UBXN6, UCHL1, UCHL3, UCHL5, UCK1, UCN, UCN2, UCP2, UFL1, UFSP2, UGCG, UGGT1, UGGT2,
UIMC1, ULBP3, ULK4, UNC119, UNC13B, UNC45B, UNC50, UNC5B, UNKL, UPF1, UPK2, UPK3B, UPP2, UQCC1, UQCC2, UQCC3, UQCC6, UQCRC2, URB1, URI1, URM1, UROD, UROS, USB1, USF1,
USF2, USHBP1, USP10, USP11, USP12, USP13, USP14, USP18, USP2, USP22, USP27X, USP3, USP30, USP32, USP34, USP38, USP4, USP40, USP42, USP45, USP46, USP48, USP49, USP5, USP53,
USP6NL, USP7, USP9Y, USPL1, UST, UTP4, UTRN, UTS2B, UXS1, VAC14, VAMP5, VAMP8, VANGL1, VAPA, VARS2, VASH1, VASH2, VAT1, VAV2, VAX2, VCF1, VCF2, VCL, VCP, VDAC1,
VDAC3, VEGFA, VEGFB, VEGFD, VEPH1, VEZF1, VEZT, VGLL3, VGLL4, VIM, VIP, VIPR1, VIT, VKORC1, VLDLR, VMA21, VMAC, VMO1, VPS13C, VPS13D, VPS25, VPS26B, VPS26C, VPS28, VPS35,
VPS35L, VPS36, VPS37A, VPS37B, VPS45, VPS50, VPS51, VPS72, VRTN, VSIG10, VSIG10L, VSIG8, VSNL1, VTA1, VWA5A, VWA5B2, VWA8, VWC2L, VWCE, WAC, WAPL, WARS1, WBP11, WBP1L, WBP4,
WDFY1, WDFY3, WDHD1, WDPCP, WDR1, WDR11, WDR12, WDR13, WDR17, WDR25, WDR26, WDR27, WDR31, WDR45, WDR48, WDR55, WDR5B, WDR6, WDR7, WDR74, WDR91, WDR97, WDTC1, WFDC1, WFDC3,
WFIKKN2, WHAMM, WHR1, WHRN, WIPF1, WIPI1, WLS, WNT10A, WNT11, WNT16, WNT5A, WNT5B, WNT8B, WNT9A, WRAP73, WRN, WSCD1, WTAP, WTIP, WWC1, WWC2, WWOX, WWP1, WWP2, WWTR1,
XDH, XIAP, XIRP2, XKR6, XPNPEP1, XPNPEP3, XPO7, XPR1, XRCC2, XRCC5, XRCC6, XTBD1, XXYLT1, YAF2, YAP1, YARS1, YBEY, YBX3, YIPF3, YIPF7, YJEFN3, YJU2, YKT6, YOD1, YPEL3,
YPEL4, YRDC, YTHDC1, YTHDF1, YTHDF3, YWHAZ, YY1, ZBED5, ZBTB1, ZBTB12, ZBTB14, ZBTB18, ZBTB2, ZBTB20, ZBTB25, ZBTB34, ZBTB35, ZBTB37, ZBTB38, ZBTB40, ZBTB42, ZBTB43, ZBTB44, ZBTB47, ZC3H12A,
ZC3H12C, ZC3H12D, ZC3H3, ZC3H6, ZC3H7A, ZC3H7B, ZCCHC2, ZCCHC24, ZCWPW1, ZCWPW2, ZDHHC1, ZDHHC14, ZDHHC17, ZDHHC2, ZDHHC22, ZDHHC23, ZDHHC24, ZDHHC3, ZDHHC9, ZEB1, ZEB2, ZER1, ZFAND5, ZFAND6, ZFAT,
ZFP14, ZFP30, ZFP36L1, ZFP36L2, ZFP57, ZFP62, ZFP64, ZFP69, ZFP69B, ZFPM2, ZFR, ZFTA, ZFYVE16, ZFYVE28, ZGLP1, ZHX3, ZKSCAN5, ZKSCAN8, ZMAT3, ZMAT4, ZMPSTE24, ZMYM1, ZMYM3, ZMYM4, ZMYM6,
ZMYND11, ZMYND8, ZNF106, ZNF133, ZNF138, ZNF140, ZNF143, ZNF148, ZNF160, ZNF165, ZNF177, ZNF182, ZNF185, ZNF189, ZNF195, ZNF197, ZNF2, ZNF20, ZNF200, ZNF207, ZNF211, ZNF213, ZNF217, ZNF219, ZNF225,
ZNF227, ZNF23, ZNF232, ZNF233, ZNF235, ZNF236, ZNF239, ZNF251, ZNF254, ZNF26, ZNF274, ZNF275, ZNF277, ZNF28, ZNF280B, ZNF280C, ZNF280D, ZNF282, ZNF285, ZNF286A, ZNF286B, ZNF319, ZNF320, ZNF331, ZNF333,
ZNF337, ZNF33A, ZNF350, ZNF354A, ZNF354C, ZNF358, ZNF362, ZNF365, ZNF367, ZNF37A, ZNF382, ZNF383, ZNF384, ZNF385A, ZNF385B, ZNF385C, ZNF385D, ZNF395, ZNF398, ZNF417, ZNF420, ZNF423, ZNF426, ZNF428, ZNF431,
ZNF441, ZNF444, ZNF445, ZNF451, ZNF460, ZNF461, ZNF462, ZNF468, ZNF487, ZNF488, ZNF490, ZNF491, ZNF496, ZNF510, ZNF513, ZNF514, ZNF518A, ZNF521, ZNF532, ZNF557, ZNF559, ZNF564, ZNF567, ZNF568, ZNF569,
ZNF570, ZNF576, ZNF579, ZNF580, ZNF581, ZNF582, ZNF589, ZNF592, ZNF596, ZNF609, ZNF619, ZNF620, ZNF641, ZNF646, ZNF654, ZNF664, ZNF668, ZNF671, ZNF672, ZNF682, ZNF688, ZNF692, ZNF696, ZNF697, ZNF700,
ZNF703, ZNF704, ZNF706, ZNF708, ZNF709, ZNF710, ZNF713, ZNF721, ZNF722, ZNF730, ZNF736, ZNF74, ZNF76, ZNF763, ZNF765, ZNF775, ZNF783, ZNF789, ZNF790, ZNF791, ZNF804A, ZNF821, ZNF827, ZNF829, ZNF839,
ZNF843, ZNF846, ZNF850, ZNF875, ZNF91, ZNHIT1, ZNRF1, ZNRF2, ZNRF3, ZP1, ZP3, ZPBP, ZPR1, ZSCAN12, ZSCAN18, ZSCAN2, ZSCAN23, ZSCAN25, ZSCAN26, ZSCAN29, ZSCAN30, ZSCAN31, ZSCAN32, ZSWIM8, ZSWIM9,
ZWINT, ZYG11A, ZYX, ZZZ3
